ZNF639 (zinc finger protein 639)
Homo sapiens, ChEA3 tissue library, endocrine glands

Content: genes co-expressed with the factor in samples of this tissue

Co-expressed genes (300):
KLHL33, MYO18A, IGF2BP3, TYW5, PROSER3, TBC1D31, RP11-553N16.1, JHY, GAPDHP72, BLOC1S3, KCNA7, TRMT2B, CARD19, STARP1, INPP4B, PPIL6, MRPL3, ZNF674, GPR82, RTBDN, RWDD1, MOK, WNT2B, AL354822.1, AP2S1,
UGT1A1, DMBX1, TCERG1, CMSS1, DFFA, DAPK1, AP005901.1, PRSS27, RGMA, PIWIL2, RPL21P8, FSD1L, TOR1A, WHAMM, SEC22C, RP11-333E13.4, RP11-805L22.2, PFAS, RPS4XP17, TMC7, SERAC1, MICB, MSH5, KCNV1, RP11-330L19.2,
POU5F2, RAB3IP, STOML1, RP11-7D5.2, ANAPC13, AC004453.8, C20orf144, GSG1, MTND5P9, HHIPL1, RPL7P6, KIAA1210, LETM2, C5AR2, SLC44A5, VTI1A, TIMM10B, MRI1, RP11-831H9.11, PPIP5K2, AC013262.1, MTND2P16, UBE2V2, MIEF1, RASA2,
RPP38, ARL11, ZRANB3, TTLL9, NALCN, MKNK1, MINAR2, RPL34P31, RP11-235E17.2, AC156455.2, PTMAP4, SPACA9, ARSK, PCGF6, RP11-77I22.4, NOL9, PARPBP, RP11-777J24.1, METTL16, MIR9-1HG, ZNF670-ZNF695, LILRA6, BRIP1, CLMP, CISD3,
KIRREL3, IGF2BP1, TMEM239, RP11-229P13.2, CCT8, ZNF500, SMUG1, AC000089.3, RNASEK-C17orf49, RPL13AP20, CEP78, GDF5-AS1, SPATA31C1, GPR137C, LRRC28, NUDT21, BTF3P2, SLC35E3, TWNK, STK3, CADPS, PRAMEF19, AC073264.10, NUP43, RP11-515E23.1,
MTCL1, SLC25A32, SOCS7, ATP1B2, LMBR1L, RPL7P32, SFXN1, UBE2SP2, ZC3H15, DSN1, CEP15, ZFP14, EEF2K, IRGM, RPL7AP34, GLIPR1L2, REEP6, SCNM1, INTS7, NSRP1, COA8, GNE, MAS1, NTAN1, AL135787.1,
ARFRP1, BCAS1, GS1-184P14.2, EXOSC2, GAPDHP62, RP3-403A15.5, ZNF260, FTH1P11, EMSY, ZNF397, MTBP, LDHAL6A, RPS4XP5, TPK1, PCDHA4, EEF1A1P5, RP11-111F16.2, ST13P15, DDX50P1, CFAP20DC, SLC6A4, PHACTR3, PPIAL4G, CTD-3138B18.4, CLSPN,
RNLS, ARHGEF28, RP11-613F7.1, SLC45A3, ARF1P2, RNF157, UPB1, NEK2, MTND1P9, RPL23AP48, C9orf72, ZNF850, DCAF16, EIF2AK2, ACOT13, AP4S1, RP11-57C19.2, KIAA0586, C6orf141, BCL2L14, MOCOS, FATE1, GOLGA8S, MARCKSL1P2, BOLA3,
RP11-314A20.1, URGCP-MRPS24, RP4-701O16.5, COX4I1P2, TCF7L2, ACSM2B, CRPPA, MTCO2P2, MTATP8P2, PLAC9, SGTB, ZNF66, EEF1GP7, RP1-228H13.1, RP4-803A2.1, DAOA, TMPRSS7, AC092933.4, CYP51A1P1, RP11-797H7.1, FAM47B, MTHFD2P2, S1PR3, GIPC2, GINS1,
VPS33A, H3P36, CDYL, HSPB2-C11orf52, LIN7B, TMEM130, CDK4, NUTM2G, PODNL1, CTB-134H23.3, IRAK1BP1, MCF2L2, GOLGA6L1, SRARP, R3HDM1, AKR1B1P1, VWA5B1, ZNF180, SH2D3C, ALOX15, ATP6V0D2, AC004057.1, TTYH1, CMPK2, SLC7A10,
MECR, CIBAR1P2, RPL10P3, RP13-444K19.1, CFAP206, RPS10P2, RPS12P26, ADGRE2, EEF1GP3, MALRD1, LLPH, ZBTB37, HEATR5B, SLC8B1, POTEJ, AMZ2, AC009961.2, SIRPB2, RP11-9D8.1, LRRC49, RPS27P29, HERPUD2, RPL26P19, NDNF, RAB42,
RP5-961K14.2, TMA16, MCM8, RP11-20O24.1, RP11-266L9.6, MPV17L, SEH1L, ING2, HSPB2, RPS2P7, RP11-685B14.1, ST13P19, EEF1A1P10, NPM3, ACTG1P12, FAM86DP, HCN1, GOLGA8G, AC009133.22, MS4A10, RP11-296A18.5, SFXN2, ZNF546, MTFR1, UBE2F-SCLY
